Gene set: MP_ABNORMAL_MACROPHAGE_DIFFERENTIATION
Species: Mus musculus
Database: MSigDB 2026.2.Mm, Mammalian Phenotype Ontology
Description: atypical production of or inability to produce the large mononuclear phagocytes which differentiate from monocytes, are typically resident in a particular tissue, and capable of phagocytosing a variety of extracellular particulate material, including immune complexes, microorganisms, and dead cells
Exact source: MP:0008113

Members (9):
Msmp, Mmd, Cd82, Epsti1, C1qtnf4, Rb1, Csf1r, Spi1, Ikzf1
